GO term: eukaryotic initiation factor eIF2 binding
Species: Aspergillus nidulans FGSC A4
Database: Gene Ontology annotations
Description: Binding to eukaryotic initiation factor eIF2, a protein complex involved in the initiation of ribosome-mediated translation.
Identifier: GO:0071074
Parent terms: is a translation initiation factor binding
Aspect: molecular function
Evidence codes: IBA biological aspect of ancestor

Genes annotated directly (1):
- ANIA_06067 (translation initiation factor eIF5): enables, IBA
